Organism: Homo sapiens
Source: ChEA3 tissue library, all tissues
Content: genes co-expressed with the factor in samples of this tissue

Co-expressed genes (300):
DBX1 RGMB ST18 TCF12 RND3 CFL1P3 PCDHGB6 IGHVII-44-3 EBF2 SHD AFG3L1P AC136289.1 EBF1 TBCA ARHGAP44 PCDHA14 NHLH2 RBM34 DNAJC5B ROBO1 ENC1 ACTBP11 AC008522.1 ZSWIM1 RP11-15J10.8
DPYSL5 PCDHGA6 VXN RGS16 RP11-290L1.4 TUBB3 CDIN1 MAP2 TAGLN3 HRK GGA1 MED28P3 REM2 PCDHB2 HES6 ATCAY INA MTCL3 SLC9A3P3 RP11-420B22.2 TCP10L2 TP53AIP1 PGAM1P10 ST8SIA2 LRGUK
PTPRG RP11-460N20.4 AFAP1 MMADHC GAL3ST4 TUBB2B SLIT1 KCNIP4 KRT19P2 AC005477.1 GNG3 DTX3 KLC4 RPS19P3 TUBA1A NCAM1 PNMA1 RP3-384D21.2 TAS2R2 CASP16P CBX3P1 ACTL6B GNG2 KLHL1 KIF17
ZNF354A BNIP3P40 DCC CELF3 NUP210P3 ZC2HC1A RP11-820K3.3 RP11-108K14.8 PBX3 RP11-568G11.4 CBFA2T2 RP11-325E14.5 PTPRS MARCKSL1 PEG10 RP11-887P2.3 RP11-333E13.4 ZNF25 RP1-128M12.3 GDI1 GSTA4 POM121L4P ZNF737 MFF PCDHGB4
CLLU1-AS1 HSPA8P18 SUMO2P17 CLEC20A ADAM21P1 RHBDL3 PAK5 GAP43 TBC1D3JP DPYSL3 NOVA1 NREP UBE2E3 SEPTIN3 DDC SBK1 NKAIN4 CH17-140K24.5 PLPPR3 MYO16 ARL4D TUBB2A CACNG5 AC110299.5 CRMP1
KLHL35 ATP5PBP7 AP5M1 PPP1R13L MVB12B RP11-269G24.8 UCHL1 ZNF460 DPYSL4 LDAF1 CDC42P6 GTPBP3 RP11-412B14.2 DUSP8P5 TMX3 BASP1 GJA9 MKS1 DPF1 RGMA CRACD JPT1 KHDRBS2 ELOCP31 RP11-486B10.4
SCHIP1 CSPG5 DLL3 LPAR2 P2RX3 CTC-512J12.7 SLC25A1P5 IGBP1P3 HMGB3P9 GPRIN1 SYT11 LMTK3 CBARP MAGED4B INTS8 RUFY3 ACTR1A SLC35E2A PCDHA10 APBA2 BBIP1 MAPT PBX4 YEATS4 SRGAP3
RP11-820K3.2 RP11-20I23.1 NHLH1 FAM177A1 PAK3 ZNF428 ZNF423 ARSG MATCAP1 USP11 BRF1 FAM120C AC011380.8 STMN4 SPATA9 LAMTOR5 KLHDC8A FOXI2 MBD6 RP11-1036E20.7 AC138035.3 RP11-204C16.4 RP11-374M1.10 MAP2K1P1 CXorf58
AMPH GRIN2D RGS3 FNBP1L LRRTM2 LRRN3 PAFAH1B3 RP11-193H5.2 TAL2 CCND2 VDAC1P5 SLC35G3 RPL23AP53 HDAC9 MAB21L1 STK32A AC104304.4 KIF1B YWHAQ MORF4L1P4 KIAA2012 RASA4 HMGB1P27 PROSER2 RCN2
DNER RP4-800M22.1 GPC2 MAP6 SPAST NSG2 SNAPC3 TNPO1P3 GDAP1 CALY CTTNBP2NL ARMCX3 AC098824.6 CELF5 KCNJ3 FKRP GFRAL ZNF708 CTB-95D12.1 CLASP2 DACH1 RP11-626A5.2 CACNG2 FAM219B KLC1
PALM CRYBG3 ZSCAN18 LDHAL6EP MAST1 MAGED2 SNURF RP11-927P21.8 ARMH4 RP1-223H12.5 ATP6V0E2 RAB3C TSPAN11 RPS23P5 PLPP2 CTB-54O9.9 TATDN3 CASTOR2 RPL7P55 PKIA PTP4A1P3 PRR14L TMSB10 CBY3 KIF3C
ATP6V1G2 NRCAM DCTN3 PCSK1N FRMD4A DDAH2 OLFM5P HFM1 CDC42EP4 LRRN2 ANKS4B RAB41 NCBP2 MEIS2 ZCCHC12 PIK3R3 MKRN3 PAX3 RP11-346C16.1 RP11-707M1.1 BIVM MEX3A AC073264.6 CNOT6LP1 RPS10P2

Transcription factor: OTP (orthopedia homeobox)
